# larval muscle system

Organism: Drosophila melanogaster
Source: FlyBase phenotype annotations (phenotypic class, or the anatomical structure affected)

Muscle system of the larva.

Genes whose perturbation gives this phenotype (29):
- barr (barren): barr<L305> (embryonic stage); barr<E831> (embryonic stage)
- bcd (bicoid): bcd<CRISPR> (embryonic stage) PMID:38167241
- Btk (Bruton tyrosine kinase): Btk<k00206> PMID:16987509
- btl (breathless): btl<LG19> PMID:11076678
- Cap-G (Chromosome associated protein G): Cap-G<6> (embryonic stage); Cap-G<64> (embryonic stage)
- CG13531 (uncharacterized protein): Spg11<CRISPR> PMID:40550407
- CG16935 (uncharacterized protein): Mecr<CR70041-TG4.1> (larval stage) PMID:37653044
- CG6051 (uncharacterized protein): CG6051<1>
- Dg (Dystroglycan): Dg<323> (second instar larval stage) PMID:17881734; Dg<248> (second instar larval stage) PMID:17881734
- Egfr (Epidermal growth factor receptor): Egfr<f1> PMID:9334331
- flw (flapwing): flw<6> PMID:10712908
- Hsc70-4 (Heat shock protein 70 cognate 4): Hsc70-4<Δ21> PMID:11395008; Hsc70-4<Δ356> PMID:11395008; Hsc70-4<Δ19> PMID:11395008; 3 more
- htl (heartless): htl<LH14> PMID:8957000; htl<Δ30> PMID:8957000
- Idh3a (Isocitrate dehydrogenase 3a): Idh3a<1> (larval stage) PMID:29281828
- klar (klarsicht): klar<Δ1-18> (third instar larval stage) PMID:22927463
- mbc (myoblast city): mbc<C1> PMID:11744371
- Mef2 (Myocyte enhancer factor 2): Mef2<113> PMID:17702578
- Mical (Molecule interacting with CasL): Mical<I666> PMID:17350233
- Msp300 (Muscle-specific protein 300 kDa): Msp300<ΔKASH> (third instar larval stage) PMID:22927463; Msp300<3prime> (third instar larval stage) PMID:22927463
- rt (rotated abdomen): rt<2> (third instar larval stage) PMID:17881734
- RyR (Ryanodine receptor): RyR<16> PMID:10811919
- Six4 (Six4): Six4<289> PMID:11470409; Six4<131> PMID:11470409
- sls (sallimus): sls<e90> PMID:11062264; sls<e83> PMID:11062264; sls<unspecified> PMID:11062264; 1 more
- sns (sticks and stones): sns<2> PMID:11744371; sns<23> PMID:11744371
- Syx1A (Syntaxin 1A): Syx1A<Δ229> PMID:10433270; Syx1A<H3-C> PMID:10433270; Syx1A<H3-N> PMID:10433270
- trh (trachealess): trh<3> PMID:11076678
- Tsp (Thrombospondin): Tsp<8R> PMID:17314133
- tum (tumbleweed): tum<DH15> PMID:16280552
- zip (zipper): zip<2> PMID:11784030

Further genes annotated to more specific terms (237):
ab, akirin, Akt, Alh, alphaTub84B, Amph, AMPKalpha, Antp, aop, aos, ap, ari-1, Arl8, Arp3, bap, beta4GalNAcTA, betaTub56D, bib, blow, bocks, br, bsd, byn, C3G, cass,
Cdk1, cdm, CG5608, cher, chn, Chro, Cisd2, Cln7, Col4a1, cora, cpx, crp, csw, da, DAAM, Dad, Delta, dnc, dnt, dock, dos, dpp, dpr10, Dr, drl,
Dyb, E(spl)m8-HLH, east, ed, eIF2α, EloB, emc, en, ens, esg, eve, eya, Fas3, FIG4, Fmr1, foi, fon, form3, futsch, Galphao, gcm, Gel, Git, GluRIIA, Grip,
Gug, Gyc76C, HDAC6, Hem, HLH54F, hoip, how, iav, if, Ilk, insc, KaiR1D, Kdm2, Kdm5, Khc, kn, koi, kon, ksr, kuk, l(1)adl1, l(2)efl, l(3)neo38, Lam, LanA,
LanB1, LanB2, lbe, lin, lmd, lms, lola, lqf, Lsm11, mam, mas, Mhc, mib2, mid, mir-1, mir-8, mir-92b, Mitofilin, Mlp84B, Mon1, Msp, mspo, mTor, mute, myo,
mys, N, nau, Ndg, neur, nkd, Nlg2, nocte, nom, Nos, Nuak, numb, org-1, Pak, park, pav, Pen, Pex5, Pfk, Pglym78, PIG-B, Pink1, pio, Pkg21D, pll,
pnt, polo, pon, Poxm, pros, ptc, PyK, pyr, Rae1, Raf, Ras85D, ReepA, retn, rhea, rho, rictor, robo1, rols, rost, rut, S, salm, SCAR, sd, Sdc,
Sec5, SERCA, sgg, SH3PX1, shakB, shi, shot, Sin3A, sing, skd, sli, slou, slow, SmD3, Smn, Sod1, Sol1, spdo, spen, spi, spz, sr, Stacl, Stat92E, stau,
stck, stumps, Su(H), Svip, sxc, Syp, Syx18, TER94, tey, ths, Tig, tin, tn, tok, Tpi, trn, tsr, tub, tup, tw, twi, Ubc10, Ubx, unc-13, vg,
vn, vnd, Vrp1, WASp, wb, wech, wg, Whamy, Wnt5, wts, Zasp52, zfh1

Identifier: FBbt:00000462
Synonyms: embryonic/larval muscle system
Parent terms: is a muscle system; part of larva
Child terms with annotated genes: larval muscle cell (245); larval somatic muscle (248)
